Pathway: Synthesis of UDP-N-acetyl-glucosamine
Species: Rattus norvegicus
Database: Reactome, Enrichment Map gene sets
Identifier: 10185619
Note: members projected from human orthologs

Genes (8):
AABR07059877.1, Amdhd2, Gfpt1, Gfpt2, Nagk, Pgm3, Renbp, Uap1
